Disease: Hypoalgesia
Species: Rattus norvegicus
Database: Rat Genome Database disease ontology annotations
Description: A diminished perception of a painful stimulus to a degree that varies significantly from a normal perception of the same stimulus.
Identifier: DOID:9005754
Synonyms: Hypalgesia
Parent terms: is a Pain; is a Somatosensory Disorders
Evidence codes: ISO sequence orthology

Genes annotated directly (2):
- Aqp4 (aquaporin 4): ISO PMID:20851747
- Hdac4 (histone deacetylase 4): ISO PMID:19672313
